Organism: Homo sapiens
Source: miEAA, miRPathDB GO Molecular function mature

microRNAs (9):
- hsa-miR-374a-5p
- hsa-miR-582-5p
- hsa-miR-200c-3p
- hsa-miR-601
- hsa-miR-491-5p
- hsa-miR-200b-3p
- hsa-miR-182-5p
- hsa-miR-34b-5p
- hsa-miR-101-3p

microRNA set: RNA polymerase II activating transcription factor binding
